# positive regulation of natural killer cell mediated cytotoxicity directed against tumor cell target

Organism: Sus scrofa
Source: Gene Ontology annotations
Aspect: biological process
Evidence codes: IEA electronic annotation

Any process that activates or increases the frequency, rate, or extent of natural killer cell mediated cytotoxicity directed against tumor cell target.

Genes annotated directly (3):
- CD226 (CD226 molecule): involved in, IEA
- IL12A (interleukin 12A): involved in, IEA
- IL12B (interleukin 12B): involved in, IEA

Identifier: GO:0002860
Synonyms: up regulation of natural killer cell mediated cytotoxicity directed against tumor cell target; up-regulation of natural killer cell mediated cytotoxicity directed against tumor cell target; upregulation of natural killer cell mediated cytotoxicity directed against tumor cell target
Parent terms: is a positive regulation of natural killer cell mediated immune response to tumor cell; is a regulation of natural killer cell mediated cytotoxicity directed against tumor cell target; is a positive regulation of natural killer cell mediated cytotoxicity
Regulates: positively regulates natural killer cell mediated cytotoxicity directed against tumor cell target
